# autoimmune pancreatitis

Organism: Caenorhabditis elegans
Source: Alliance of Genome Resources disease annotations
Evidence codes: IEA electronic annotation

An autoimmune disease of endocrine system that is located in the pancreas.

Associated genes (3):
- cah-3 (Putative carbonic anhydrase 3): implicated via orthology, IEA based on CA2 (Hsa)
- cah-5 (Putative carbonic anhydrase 5): implicated via orthology, IEA based on CA2 (Hsa)
- cah-6 (Carbonic anhydrase): implicated via orthology, IEA based on CA2 (Hsa)

Identifier: DOID:0040091
Synonyms: Idiopathic Duct-centric Pancreatitis; IgG4-related Pancreatitis
Parent terms: is a chronic pancreatitis; is a autoimmune disease of endocrine system
